Organism: Homo sapiens
Source: Harmonizome dataset DISEASES Text-mining Gene-Disease Association Evidence Scores
Set type: disease
Association: gene-disease associations from automated text-mining of biomedical literature
Measurement: association by text-mining

Genes (12):
- RBP1 (retinol binding protein 1)
- MYCL (MYCL proto-oncogene, bHLH transcription factor)
- SRY (sex determining region Y)
- CTSD (cathepsin D)
- KDR (kinase insert domain receptor)
- PGR (progesterone receptor)
- ERBB2 (erb-b2 receptor tyrosine kinase 2)
- CCND1 (cyclin D1)
- AR (androgen receptor)
- TP53 (tumor protein p53)
- VEGFA (vascular endothelial growth factor A)
- TGFB1 (transforming growth factor beta 1)

Set: breast fibrocystic disease
